# N-sulfoglucosamine sulfohydrolase activity

Organism: Gallus gallus
Source: Gene Ontology annotations
Aspect: molecular function
Evidence codes: IBA biological aspect of ancestor; IEA electronic annotation

Catalysis of the reaction: N-sulfo-D-glucosamine + H2O = D-glucosamine + sulfate.

Genes annotated directly (1):
- SGSH (N-sulfoglucosamine sulfohydrolase): enables, IBA; IEA

Identifier: GO:0016250
Synonyms: N-sulphoglucosamine sulphohydrolase activity
Parent terms: is a hydrolase activity, acting on sulfur-nitrogen bonds
